# acetate CoA-transferase activity

Organism: Dictyostelium discoideum
Source: Gene Ontology annotations
Aspect: molecular function
Evidence codes: IBA biological aspect of ancestor; IEA electronic annotation

Catalysis of the reaction: an acyl-CoA + acetate = a carboxylate + acetyl-CoA.

Genes annotated directly (1):
- DDB_G0287519 (acetyl-coA hydrolase): enables, IEA; IBA

Identifier: GO:0008775
Parent terms: is a CoA-transferase activity
